Disease: developmental and epileptic encephalopathy 82
Species: Saccharomyces cerevisiae S288C
Database: Alliance of Genome Resources disease annotations
Description: A developmental and epileptic encephalopathy characterized by onset of seizures in the first year of life, hypotonia, feeding difficulties, severely impaired intellectual development, and global developmental delay that has material basis in homozygous or compound heterozygous mutation in the GOT2 gene on chromosome 16q21.
Identifier: DOID:0080715
Synonyms: DEE82; deficiency of mitochondrial glutamate oxaloacetate transaminase; early infantile epileptic encephalopathy 82; EIEE82; GOT2 deficiency; GOT2-RELATED CONDITION
Parent terms: is a early infantile epileptic encephalopathy; is a autosomal recessive disease; is a developmental and epileptic encephalopathy
Evidence codes: IEA electronic annotation

Associated genes (2):
- AAT2 (aspartate transaminase AAT2): implicated via orthology, IEA based on GOT2 (Hsa)
- AAT1 (aspartate transaminase AAT1): implicated via orthology, IEA based on GOT2 (Hsa)
